GLI3 (GLI family zinc finger 3)
Homo sapiens, ChEA3 tissue library, cervix

Content: genes co-expressed with the factor in samples of this tissue

Co-expressed genes (300):
PLCXD3, PRUNE2, SV2A, DPYSL3, RPS6KA2, CDH2, ADAM12, FBXO32, FADS2, CTTNBP2, TMTC2, NFIX, SLC2A12, GPRC5B, ROBO2, MRAP2, MAP1B, ADGRL2, ZC4H2, GGT7, GPRASP2, IGSF10, NFATC4, AXIN2, DTX3,
HTRA1, FSTL1, ADAMTS3, PARVA, ETV1, FRAS1, SHISA4, RAI14, CACHD1, ATP8B2, B3GNT9, SEMA3C, COPZ2, C1orf21, SETBP1, AASS, BBS9, RANBP9, TSHZ1, AGTR1, ZNF532, SHISAL1, TGFB1I1, MRC2, LAMA4,
APBB1, KCNT2, DPY19L2, ITM2C, TUB, FKBP9, CLIC4, PTPN13, ADAM23, HMCN1, SASH1, NXPH2, C1orf198, LOXL1, BEND6, RP1-290F12.3, NR2F1, LVRN, ITGA11, TM6SF2, GPAT4, C6orf89, KIF3C, ADAMTS7, NACAD,
SSC5D, TEAD2, PTGFR, TRPC3, PALLD, RBFOX2, ARMCX2, SH3D19, THY1, TPST1, BACE1, FLNC, AK5, NREP, MICAL1, RP11-574M7.1, COX7A1, CLIP4, NPR2, NEFM, KHDRBS3, SLC10A4, COL3A1, CFH, CHD3,
FAT4, LRP11, BMF, SHISA3, VEZF1, MEIS1, CSDC2, MFAP2, NYNRIN, MKX, HS3ST5, GNA12, CALD1, SLC27A6, DIP2C, EPS8, KANK2, FBLN5, ZNF503, CACNA2D1, FZD1, P3H3, SEPTIN2, BMERB1, KIRREL1,
AFP, ARMCX3, ZCCHC24, AMOT, ZNF827, CA12, CHODL, SMARCA1, AUTS2, NKAIN2, CADPS2, UBE2E3, EVA1B, PBXIP1, TWIST2, BMPR2, ANO10, HPSE2, LRIG1, TMEFF2, GAS1, C12orf75, SGIP1, SPOCK3, MAP1A,
RBMS1, PCDHB4, GULP1, SNAP91, DACT1, CNRIP1, SPOCK1, PGRMC1, LSS, ZNF491, PRR16, SAMD14, PLA2R1, NR2F2, CD59, USP9YP21, GSN, LAPTM4A, SH3PXD2B, PIWIL4, TIMP2, SESN3, ARHGAP35, SEPTIN11, WNT5B,
PDGFC, VGLL4, FBXO10, LOX, TCAF1, NKAIN3, SEC24D, TMSB15A, MSRB3, PHC1P1, KLHDC8B, PCDHGB4, DCAF12L2, FAM171A1, TNFRSF19, TPM4, CBLB, ABL1, HGSNAT, SLAIN2, DAB1, CTD-2027I19.2, PKIA, HSPE1P26, MIMS2,
ARHGAP42, TSPAN9, ZMAT4, PRKG2, FIBIN, ALAD, KCNS3, DKK3, CDH13, PCDHB5, UBE2E1, PLPP4, DCBLD1, RHBDL3, GNG11, FAP, RAB15, IRS1, PTGES3P1, MEIS3P1, NKX6-1, LTBP2, AKAP11, PCDHB7, KCNK2,
CTSO, TENM4, NIPAL2, LRRN1, ITGAV, CERK, PCDHGA11, GDF10, RP11-578O24.2, PCDHGA3, COL24A1, CORO2B, GNA14, RSPO1, ZNF704, PCDHGB3, GRIA3, ZNF521, COL14A1, PCDHGA4, RAB23, GREM1, NECTIN3, OLFML2A, PRKAR1A,
SFRP1, GABRQ, RNF144A, TMEM35A, PCDHGB2, TULP3, IL33, TMEM132D, AK3, SRPX2, DIXDC1, NR0B1, MYO1D, PCDHB3, RBM24, TWIST1, NAP1L5, RNF146, PGD, XG, HDHD2, CDK14, FNDC1, GPRASP1, PDZRN3,
FNDC4, PCDHA13, PCDHGA2, LRFN5, ZC2HC1A, SCARA3, HYDIN2, PTPN21, PDGFD, CYS1, MDK, SGCB, SLC44A5, PBX1, MAPK10, NDN, PCDHA1, CLCN3, PXDNL, PCDHGB7, MEX3A, SAP30L, THRA, LEPR, LUM
